# TOMM22

Organism: Homo sapiens
Source: miEAA, NPInter mature

microRNAs (63):
hsa-miR-300, hsa-miR-33a-3p, hsa-miR-3174, hsa-miR-1283, hsa-miR-421, hsa-miR-16-2-3p, hsa-miR-4259, hsa-miR-1913, hsa-miR-587, hsa-miR-524-3p, hsa-miR-23a-3p, hsa-miR-497-3p, hsa-miR-15b-3p, hsa-miR-889-3p, hsa-miR-324-3p, hsa-miR-299-3p, hsa-miR-455-3p, hsa-miR-605-5p, hsa-miR-136-3p, hsa-miR-30d-3p, hsa-miR-23b-3p, hsa-miR-2054, hsa-miR-654-3p, hsa-miR-3126-3p, hsa-miR-30a-3p,
hsa-miR-3198, hsa-miR-548o-3p, hsa-miR-571, hsa-miR-491-3p, hsa-miR-212-3p, hsa-miR-569, hsa-miR-617, hsa-miR-132-3p, hsa-miR-586, hsa-miR-520h, hsa-miR-4289, hsa-miR-302c-3p, hsa-miR-520d-3p, hsa-miR-579-3p, hsa-miR-629-3p, hsa-miR-1910-5p, hsa-miR-942-5p, hsa-miR-143-3p, hsa-miR-186-3p, hsa-miR-1227-3p, hsa-miR-3125, hsa-miR-130b-3p, hsa-miR-130a-3p, hsa-miR-3145-3p, hsa-miR-30e-3p,
hsa-miR-19a-3p, hsa-miR-1200, hsa-miR-590-3p, hsa-miR-552-3p, hsa-miR-192-3p, hsa-miR-655-3p, hsa-miR-381-3p, hsa-miR-924, hsa-miR-548t-5p, hsa-miR-627-5p, hsa-miR-539-5p, hsa-miR-548c-3p, hsa-miR-195-3p
